Gene list: PMC4580625-pone.0138726.s006.xlsx-Immune Molecular modules-RUNX3 Mod RUNX3
Species: Homo sapiens
Database: Enrichr library Rummagene transcription factors
Study: PMC4580625
Set type: gene sets mined from supplementary tables of open-access papers
Resource: https://rummagene.com/

Genes (99):
- LLGL2 (LLGL scribble cell polarity complex component 2)
- P3H4 (prolyl 3-hydroxylase family member 4 (inactive))
- NPC1 (NPC intracellular cholesterol transporter 1)
- IL2RB (interleukin 2 receptor subunit beta)
- MVD (mevalonate diphosphate decarboxylase)
- CAPN15 (calpain 15)
- VANGL1 (VANGL planar cell polarity protein 1)
- KLHDC4 (kelch domain containing 4)
- CRELD2 (CRELD disulfide isomerase 2)
- EBF4 (EBF transcription factor 4)
- AUTS2 (activator of transcription and developmental regulator AUTS2)
- ARL4C (ARF like GTPase 4C)
- EIF5A2 (eukaryotic translation initiation factor 5A2)
- PHLDB2 (pleckstrin homology like domain family B member 2)
- YES1 (YES proto-oncogene 1, Src family tyrosine kinase)
- SOX13 (SRY-box transcription factor 13)
- SGSM1 (small G protein signaling modulator 1)
- SSBP3 (single stranded DNA binding protein 3)
- NKG7 (natural killer cell granule protein 7)
- TOX (thymocyte selection associated high mobility group box)
- TBX21 (T-box transcription factor 21)
- ERMP1 (endoplasmic reticulum metallopeptidase 1)
- PDZD4 (PDZ domain containing 4)
- SLFN11 (schlafen family member 11)
- MATK (megakaryocyte-associated tyrosine kinase)
- TTC38 (tetratricopeptide repeat domain 38)
- PAFAH2 (platelet activating factor acetylhydrolase 2)
- TGFBR3 (transforming growth factor beta receptor 3)
- ADGRG1 (adhesion G protein-coupled receptor G1)
- PTGDR (prostaglandin D2 receptor)
- ADGRG5 (adhesion G protein-coupled receptor G5)
- SLC4A4 (solute carrier family 4 member 4)
- ZFPM1 (zinc finger protein, FOG family member 1)
- PYHIN1 (pyrin and HIN domain family member 1)
- PRKCH (protein kinase C eta)
- SSX2IP (SSX family member 2 interacting protein)
- CACNA2D2 (calcium voltage-gated channel auxiliary subunit alpha2delta 2)
- CBLB (Cbl proto-oncogene B)
- POFUT4 (protein O-fucosyltransferase 4)
- F2R (coagulation factor II thrombin receptor)
- TSEN54 (tRNA splicing endonuclease subunit 54)
- SH2D2A (SH2 domain containing 2A)
- TBC1D31 (TBC1 domain family member 31)
- FKBP11 (FKBP prolyl isomerase 11)
- ABHD17A (abhydrolase domain containing 17A, depalmitoylase)
- SYTL2 (synaptotagmin like 2)
- GFI1 (growth factor independent 1 transcriptional repressor)
- NFATC2 (nuclear factor of activated T cells 2)
- RMDN3 (regulator of microtubule dynamics 3)
- PTPN22 (protein tyrosine phosphatase non-receptor type 22)
- ABCB1 (ATP binding cassette subfamily B member 1)
- NMUR1 (neuromedin U receptor 1)
- HLCS (holocarboxylase synthetase)
- CD247 (CD247 molecule)
- MYBL1 (MYB proto-oncogene like 1)
- AJM1 (apical junction component 1 homolog)
- MAPRE2 (microtubule associated protein RP/EB family member 2)
- ST8SIA6 (ST8 alpha-N-acetyl-neuraminide alpha-2,8-sialyltransferase 6)
- PPP2R2B (protein phosphatase 2 regulatory subunit Bbeta)
- NCALD (neurocalcin delta)
- S1PR5 (sphingosine-1-phosphate receptor 5)
- UAP1 (UDP-N-acetylglucosamine pyrophosphorylase 1)
- PRSS23 (serine protease 23)
- RUNX3 (RUNX family transcription factor 3)
- CTSW (cathepsin W)
- ENC1 (ectodermal-neural cortex 1)
- RASSF1 (Ras association domain family member 1)
- CEP78 (centrosomal protein 78)
- LCN12 (lipocalin 12)
- MMP23B (matrix metallopeptidase 23B)
- RHEBL1 (RHEB like 1)
- DLG5 (discs large MAGUK scaffold protein 5)
- TERF1 (telomeric repeat binding factor 1)
- PTPRA (protein tyrosine phosphatase receptor type A)
- PLCH2 (phospholipase C eta 2)
- MNDA (myeloid cell nuclear differentiation antigen)
- DGKQ (diacylglycerol kinase theta)
- TOGARAM2 (TOG array regulator of axonemal microtubules 2)
- HOPX (HOP homeobox)
- CHST10 (carbohydrate sulfotransferase 10)
- ARAP2 (ArfGAP with RhoGAP domain, ankyrin repeat and PH domain 2)
- ARPC5L (actin related protein 2/3 complex subunit 5 like)
- KLRD1 (killer cell lectin like receptor D1)
- FCRL6 (Fc receptor like 6)
- TRIM17 (tripartite motif containing 17)
- PDGFD (platelet derived growth factor D)
- CHST12 (carbohydrate sulfotransferase 12)
- TFDP2 (transcription factor Dp-2)
- SAMD3 (sterile alpha motif domain containing 3)
- SLFN13 (schlafen family member 13)
- JAKMIP2 (janus kinase and microtubule interacting protein 2)
- NUDT11 (nudix hydrolase 11)
- YPEL1 (yippee like 1)
- CD7 (CD7 molecule)
- CRY1 (cryptochrome circadian regulator 1)
- NUDT10 (nudix hydrolase 10)
- ELOVL6 (ELOVL fatty acid elongase 6)
- PTPN4 (protein tyrosine phosphatase non-receptor type 4)
- ADAMTS10 (ADAM metallopeptidase with thrombospondin type 1 motif 10)
